ventricular trabecula myocardium morphogenesis
Canis lupus familiaris, Gene Ontology annotations

The process in which the anatomical structures of the trabecular cardiac ventricle muscle are generated and organized.

Identifier: GO:0003222
Parent terms: is a ventricular cardiac muscle tissue morphogenesis; is a heart trabecula morphogenesis
Aspect: biological process
Evidence codes: IEA electronic annotation

Genes annotated directly: involved in, IEA (7):
- BMPR1A (bone morphogenetic protein receptor type 1A)
- DLL4 (delta like canonical Notch ligand 4)
- ENG (endoglin)
- FOXH1 (forkhead box H1)
- MED1 (mediator complex subunit 1)
- NOTCH1 (notch receptor 1)
- TGFB2 (transforming growth factor beta 2)
